Organism: Mus musculus
Source: Mouse Genome Informatics, Mammalian Phenotype annotations of single-gene genotypes

Genes whose perturbation gives this phenotype (8):
- Bsn (bassoon): Bsn<tm1Gund>/Bsn<tm1Gund> PMID:15829963; Bsn<Gt(OST486029)Lex>/Bsn<Gt(OST486029)Lex> PMID:21092861
- Cacna1d (calcium channel, voltage-dependent, L type, alpha 1D subunit): Cacna1d<tm1Jst>/Cacna1d<tm1Jst> PMID:16828974
- Nptn (neuroplastin): Nptn<pitch>/Nptn<pitch> PMID:26740663
- Otof (otoferlin): Otof<tm1Ugds>/Otof<tm1Ugds> PMID:17055430
- P2rx2 (purinergic receptor P2X, ligand-gated ion channel, 2): P2rx2<em1Xzl>/P2rx2<+> PMID:33791800
- Pax8 (paired box 8): Pax8<tm1Pgr>/Pax8<tm1Pgr> PMID:17376978
- Pknox2 (Pbx/knotted 1 homeobox 2): Pknox2<em1Lff>/Pknox2<em1Lff> PMID:37247388
- Slc17a8 (solute carrier family 17 (sodium-dependent inorganic phosphate cotransporter), member 8): Slc17a8<tm1Edw>/Slc17a8<tm1Edw> PMID:18215623; Slc17a8<tm1Selm>/Slc17a8<tm1Selm> PMID:18674745

Phenotype: abnormal inner hair cell synaptic ribbon morphology
any structural anomaly in the presynaptic active zone of mature cochlear IHCs which usually contain a single synaptic ribbon, i.e. a submicrometer, electron-dense structure tethering synaptic vesicles; each spiral ganglion neuron receives input from only one IHC synapse
Identifier: MP:0004562
Synonyms: abnormal IHC synaptic ribbon
Parent terms: is a abnormal cochlear inner hair cell morphology; is a abnormal intracellular organelle morphology
Child terms with annotated genes: absent active-zone-anchored inner hair cell synaptic ribbon (2)
